# GO0010831 positive regulation of myotube differentiation

Organism: Homo sapiens
Source: miEAA, miRWalk GO mature

microRNAs (8):
- hsa-miR-877-5p
- hsa-miR-330-3p
- hsa-miR-18a-5p
- hsa-miR-92a-3p
- hsa-miR-124-3p
- hsa-miR-197-3p
- hsa-miR-15b-5p
- hsa-miR-375-3p
